GO term: nucleoside binding
Species: Homo sapiens
Database: Gene Ontology annotations
Description: Binding to a nucleoside, a compound consisting of a purine or pyrimidine nitrogenous base linked either to ribose or deoxyribose.
Identifier: GO:0001882
Parent terms: is a carbohydrate derivative binding; is a heterocyclic compound binding
Child terms with annotated genes: purine nucleoside binding (2); ribonucleoside binding (3)
Aspect: molecular function
Evidence codes: IDA direct assay

Genes annotated directly (3):
- PNP (purine nucleoside phosphorylase): enables, IDA PMID:9305962
- ACTN4 (actinin alpha 4): enables, IDA PMID:12411747
- CDA (cytidine deaminase): enables, IDA PMID:15689149

Further genes annotated to more specific terms (5):
ADORA1, OARD1, POLR1B, POLR2B, POLR3B
